# microtubule anchoring

Organism: Danio rerio
Source: Gene Ontology annotations
Aspect: biological process
Evidence codes: IEA electronic annotation; ISS sequence or structural similarity

Any process in which a microtubule is maintained in a specific location in a cell.

Genes annotated directly (5):
- cep43 (centrosomal protein 43): involved in, IEA
- cep20 (centrosomal protein 20): involved in, IEA
- clasp2 (cytoplasmic linker associated protein 2): involved in, ISS
- cep350 (centrosomal protein 350): involved in, IEA
- bccip (BRCA2 and CDKN1A interacting protein): involved in, ISS

Further genes annotated to more specific terms (3):
cep19 pcm1 bicd1a

Identifier: GO:0034453
Parent terms: is a microtubule cytoskeleton organization
Child terms with annotated genes: microtubule anchoring at microtubule organizing center (3)
